Gene list: H3K4me3_retinal pigment epithelial cell_hg19_2
Species: Homo sapiens
Database: Harmonizome dataset ENCODE Histone Modification Site Profiles
Set type: histone modification site profile
Association: gene-histone modification site profile associations by modification of histone near gene in cell line
Measurement: histone DNA-binding by ChIP-seq

Genes (2162):
CCDC152, ATP6V0E2, ACTN3, CABLES2, CD8A, ADD3, CARM1, GRK2, CDADC1, AP3M2, AKR1B1, CDK2AP2, CCNF, CENPB, SNHG32, ACBD3, CCDC59, CCDC186, CHLSN, B3GALT2, ALDH2, AKR7L, ARMC6, ABTB2, APOL2,
ADPGK, CCDC73, CCDC39, AJAP1, B3GNT1, ACAT2, C6orf89, CLBA1, CDKL1, APEX1, RLIG1, C6orf120, BTBD2, ABI2, BCAR1, C15orf61, ATF3, CBFA2T2, ANKRD27, RIOX1, ACSL4, B3GLCT, ABTB1, ARRDC1, CASKIN2,
RIMOC1, AEN, MEIOC, ANKRD33B, CCZ1, CIROZ, DORIP1, C12orf57, APP, B3GNT2, AANAT, ACO1, AP1S1, ANXA7, ATP6V0C, AP3B1, ABHD8, CDKL3, BTC, CDCA4, CD9, ARHGAP5-AS1, ATP1B2, ARAP2, BICDL1,
ARHGEF25, ARL4A, ANGPTL2, ARFIP2, AP1B1, TMEM132E-DT, ARSJ, BNIP3L, ANOS1, ADGRL2, DEPP1, AZI2, CDH19, ALG12, BRD4, CCDC170, ADISSP, AMT, CCDC180, CD63, APOE, APOA1, BHMT2, ASNSD1, BCAT1,
CACUL1, CD59, TIMM29, C18ORF21, ARHGEF2, BCL10, ADRA1A, ARHGAP24, C2CD4B, BIK, CCDC127, ANG, AURKB, CAMSAP2, APH1A, CCDC38, CDH24, CALCOCO2, BANK1, BLCAP, AKAP10, CFAP299, CD160, APTX, CDK20,
UQCC6, BOK, PIERCE1, BKGD, ARL4D, ARMC1, ABCB4, BAIAP2, PRXL2C, ARHGAP44, BLOC1S5-TXNDC5, APOBEC3B, LINC02908, ATG4D, AK9, C5orf46, ARMCX5, ANKRD45, ANKRD26, ASTN2, AS3MT, ARMH3, KYAT3, ARL5C, ASPHD2,
CA11, BMS1, CBX4, CDKAL1, CASP7, AKR1A1, C9orf85, B4GALT6, ASB5, AFAP1L2, CAPN10, ASAH1, DMAC2, ANKRD36BP2, ABHD14A-ACY1, AP1M1, ATOH1, AP1G2, ATE1, C4orf36, BRWD3, CALY, CAB39L, ANKRD52, DIPK2A,
AGAP3, CCNB2, BOK-AS1, CD40, ARMCX4, ADNP, ATRAID, CCDC42, ACTMAP, VPS35L, AIDA, CALU, BBS2, C14orf132, CCDC102A, IHO1, APOL6, CALCA, CDS1, ABCC4, BAD, CD83, C5orf15, CHCT1, CDKN1B,
ACTR2, C4orf46, BSDC1, AZIN1, ARMCX2, TMEM250, ABCA3, CBX5, HOATZ, CCDC169, ADAMTS3, ARHGEF26-AS1, ASF1A, DEUP1, CCDC144BP, ALDH1B1, CCAR1, BABAM2, ATG12, AOX1, ACSF3, ATP6V1C2, ARMC2, BECN1, C11orf24,
INTS15, BFAR, ANO10, AGAP11, ARMC3, BNIP2, C1orf56, ADA, CA7, ARFIP1, CAMK1, KNL1, ARID1B, ALDH16A1, ACE, BSG, ARHGEF12, B4GALNT3, CDKN3, ADARB1, CBR4, CDCA7, GPAT4, CCDC14, ARSD,
B3GALNT1, C5orf22, BHMT, BSCL2, ATP2B2, ADCY8, C9orf43, CDNF, C9orf72, ALKBH1, CA9, AKAP13, CDK18, CCDC28B, ARMC10, ATG13, ARHGAP23, CDH18, C12orf42, ACVR1, C3orf52, ARL2-SNX15, ARHGAP6, BCHE, ACTR5,
AKT2, ADAMTS16, ADAMTS6, ADRA1D, ADHFE1, BCRP2, GET3, ADNP2, CAMTA2, ATP6V1F, ABHD12, ACTR3B, CDCP1, ADAM33, AARS1, ARF4, BBS9, BST1, ARHGEF11, ASB16-AS1, BZW1, C8orf44-SGK3, ABCF2, C19orf33, ARID3B,
AFMID, IFTAP, C9orf78, LY6S-AS1, ABAT, ATP12A, AGBL2, BET1L, ABCC3, ASNS, BTRC, CACNB2, ATP1B1, ADCK5, ADAM17, ABCA4, ABCA2, CD109, C1orf74, ASPM, BCL11B, AUH, ASGR1, CDH12, ADGRB3,
ADAM12, CASZ1, ARMCX5-GPRASP2, CCDC90B, ANKRD20A8P, CALR, AATF, CATSPERG, CA8, ADAMTS5, ACADM, APPL2, SPMIP4, QNG1, CACNA1D, AP3B2, AGK, BCL2L10, ATRN, ARHGAP42, AGA, CD24, CACFD1, PAXX, C2orf42,
AKAP8L, ADCK1, INSYN1, ADRA2C, ARL8A, AGO3, CAPS2, CDK19, ARHGDIG, APOO, BDNF, AVL9, ABCA12, KYAT1, AMOT, ADORA1, AKT3, AXL, ASIC1, CBFB, BRWD1, CA12, BMAL1, BPHL, POPDC1-AS1,
CCNG1, CCNK, AFTPH, CEND1, C12orf56, ALKBH7, ARK2N, ABCB10, C1QL4, CDK8, ACOT1, CCDC159, ODAD1, ADPRM, ATP13A1, ARPC3, AMPD2, TRAPPC14, C1QTNF5, LINC02693, C1R, ANO2, ABCB9, BYSL, AGBL3,
ARFGEF1, ATP5PB, ALG5, CDKN2A-AS1, ARMH1, NAXE, ATXN7L3, CA13, CDIN1, CDK7, ASPHD1, AFF2, ADAM32, BOC, ACSS2, AMIGO1, CDON, INAVA, ATF6, ACADSB, AFG3L1P, ARL6IP4, ATP2B4, ANKRD19P, CCT6A2P,
CCDC87, CAMSAP1, ADAM15, ANKRD18DP, CAMSAP3, CC2D1B, CELF2, BCL3, BMF, CARHSP1, ATP5MC2, ANTXRL, CENPBD1P, ATP6V0A2, ANAPC16, APCDD1L, CELF1, ANXA6, BAG1, ADAMTSL4, BABAM1, ATG2B, C22orf15, CCDC163, ATF1,
MISO1, ACAD10, ARHGAP18, AKIRIN1, ABCB8, MYG1, ALDH1A2, GPRASP3, ADAMTSL1, ASAP3, CACHD1, ADAM9, HPF1, CACNG6, ANKRD40, BCL7C, BAG3, AHSA1, ARHGEF9, ATP6AP2, C10orf95, CCL2, HAPSTR1, AAMDC, CDK12,
CARD10, FIMP1, RMP64, BNIP1, NICOL1, ATAD3A, ACAD8, BMI1, WDCP, CD302, ARL3, CCDC51, BORCS7, CDC25B, CCDC160, ARL9, CALB1, CDK5RAP3, BTF3, BMERB1, ADAMTS20, STMP1, BCAT2, ADCY9, ARHGEF18,
CCNI, ACTRT3, BCL7B, ADORA2A-AS1, BHLHA9, DNAI7, BAALC, APPL1, ALS2, BCR, ACOT2, ACTR1B, C1orf122, ACTN1, AAAS, ANXA11, BTN2A1, CCDC93, AKT1S1, CCNB1, ANKLE1, ALG8, CALR3, ANGPT1, ALDOC,
CCDC85A, ALS2CL, CCSER1, CDIPT, APRT, ADAM23, ATG4B, ASTE1, ABCC6P2, BGN, ARHGDIA, KCNJ5-AS1, ALKBH5, CCDC86, ATP6V0E1, BOLA3, ACTL6A, ANKRD46, ATP1B3, ACTR10, CCDC13, BMPR1A, ADH5, ANKRD13C, AK8,
BRI3BP, ANXA3, ASTN1, C17orf107, ARHGAP27, ACSS1, ARPC1A, ALG1, CAPN2, CCND1, ATM, CADM1, ARID4A, ABCB6, B4GALT7, SAMTOR, C1QL1, CD46, CBR1, B3GAT2, CDK5, ACTN4, ATP6V0D1, C12orf71, AK1,
VMA22, ADGRG6, ABCD1, C2CD4A, DMAC2L, CDC42EP3, ARFGAP1, CENPI, CCT7, CCDC124, CADM4, ALDH3B1, ABHD17A, BBX, ABHD5, BCAN, CCDC85C, ARHGEF10, CCDC50, BIRC3, ATP1A1-AS1, ACD, ACP2, AKR7A3, CDC73,
BAZ2B, S1PR3, CCDC92, CCDC107, BBS12, ABHD14A, A4GALT, ATAD1, RNF32-DT, CCNH, CDC42EP2, POPDC1, B4GALT2, ADAMTS18, CAMTA1, ARRDC3, ATP5PF, CCNL2, C19orf73, ANP32B, SLIRP-OT1, ALYREF, CBL, ACP5, ARHGEF39,
CD81, ASB9, C20orf144, AP4M1, BDNF-AS, CAPZB, CDS2, ASB8, BROX, ARL14, AGTPBP1, ARHGAP22, CCDC88C, DRC2, BRI3, ABCF3, BBIP1, AIP, ARSB, ATP5F1A, BEND5, TEDC1, ATXN10, FLACC1, CAPRIN1,
ANKRD31, CAMKMT, ALPK3, ATP6V1H, ATOH8, ARHGEF26, ANAPC13, AK4, CDC25A, BIN3, ILRUN, CDC25C, PRMT2IP, CFAP210, CDH10, BCKDHB, ADAMTS9, ALDH9A1, CD2AP, ARHGAP10, ACTR3C, AGGF1, CDT1, ASCL1, BTG2,
CACNA2D1, ARF6, ARID5A, DGLUCY, ADGRL4, CACNA1B, BRIP1, ARPC5L, ACY3, BUD31, ANKRD17, C14orf119, BICD2, ACOT9, BCL7A, AGRN, CACNA2D2, CDK11B, BRCA1, BORCS7-ASMT, ANKRD42, C19orf48P, BANF1, ADAMTS9-AS2, AUNIP,
CAST, CFAP161, ARHGAP19-SLIT1, BHLHA15, ABI1, BTBD1, CCND2, BCAR3, APIP, ABCA7, APOBEC3D, ALG6, ARF1, ALDOA, LINC02913, BTBD6, CFAP73, FAM174C, CAAP1, CAMK1G, ADAP2, ATG7, ATG4C, ADGRV1, ARFGEF3,
ANKIB1, ARV1, ANGPT2, BPGM, CDC16, AFAP1, B4GALT3, ANKK1, ACTN2, AKIRIN2, ARHGAP8, CDKL4, AP2S1, AP1S2, ARL1, CCDC57, CACNB4, C19orf53, ARL6IP5, BID, CAMK1D, SGF29, C7orf25, C10orf67, C11ORF48,
ATP7A, BACE2, CCDC61, ATAD2, CCDC8, ARHGAP29, CA14, CD44, ALX1, CDC23, BAHCC1, ALKBH4, ASB1, ATF4, AMER2, FNDC11, CCDC181, ATIC, C1orf50, BLOC1S1-RDH5, CACNA1E, C11orf96, CDKL2, BARX1, C22orf39,
RMC1, BRAP, ARX, BMP4, CDH15, ATOX1, ABHD14B, AEBP1, C21orf91, MIR1915HG, ASAP1, ADGRF3, CCT6B, CDK10, QTGAL, AMFR, BRF1, BEST4, APEX2, ANKRD44, ACP1, BEX5, ALDH1A3, CSTPP1, ADRB3,
ARHGAP31, CCDC71L, CCDC63, CDK5R2, TWNK, ACKR3, ARL6IP6, ANKRD34A, AGBL4, ANP32E, BAG4, AKAP7, WASHC3, CAPZA1, ADD1, BICC1, ABHD15, ACBD5, CAGE1, BCAP29, CCDC74B, ARPIN, BLOC1S5, C18orf54, BBC3,
ATP6V1G1, ATP6V1D, CDK9, BRD3, ODAD2, ASB6, ANKRD54, ADAT3, B4GALNT4, C1QL3, CELF4, CDC37L1, AGL, ARHGAP26, BZW2, CCDC40, AMN, BORA, DRC12, CCDC80, CCDC169-SOHLH2, ATP6V1E1, BDKRB2, ASH1L, CCDC34,
C6orf132, ADAMTS15, APAF1, ABCD3, BNIP3, ATL3, CACNA1G, LINC01621, ANKRD29, VPS50, JHY, ATP1A1, ATP2C1, CCDC25, ANGEL1, CALB2, CDK6, AVPR1A, AUP1, ACER2, ARID1A, ALG11, AJUBA, ARGLU1, C2CD3,
CCNJ, CEBPE, GOLM2, ADAM8, CCDC106, CADPS2, ASF1B, CENPA, CCDC6, ACO2, ATRNL1, ARAF, C1S, AGBL5, AGPAT3, ATG2A, BTN1A1, CDH13, CCDC24, AKR7A2, C1QTNF2, C1orf52, ANKRD16, CELSR1, ANKAR,
BARD1, BTBD19, CFAP410, ABCB7, ALOX12, BMAL2, ARVCF, SELENOH, ADAM11, CAT, ARL8B, BCL2L13, EPOP, ADAMTSL3, C8orf34, AP2A1, BRINP3, ABHD17C, AURKAIP1, ARSI, ATG10, CELSR2, AASDHPPT, C2orf15, CARD19,
AGTR1, BCL2L11, AREL1, ADRA1B, ARFGAP2, CALCR, SNHG28, AGO2, ANKRD50, ADAT2, B3GAT3, ATRX, ANKEF1, ANAPC4, NCBP3, BRSK1, GPAT3, ANKHD1-EIF4EBP3, ANO3, ATL1, BRD8, BEGAIN, XTBD1, BET1, MTRES1,
CCDC32, BSPRY, AMPH, BMP6, CFAP263, RPP38-DT, ATP10A, ACHE, CCDC142, ADAMTS8, ATP5F1D, BRD7, LINC03040, CCDC175, C2CD2, CDC5L, CCDC157, CDR2, BTN3A3, AKT1, ARHGAP4, BCL2L2-PABPN1, ANKRD24, FBXW10B, VSIR,
APEH, AMIGO3, CEBPZ, ASXL3, ADCK2, AVPI1, BBS4, CD1D, ANKS1A, ANKRD12, CENPE, CAPZA2, CCDC121, APOLD1, BTAF1, BMP1, CBX7, AOPEP, AIFM3, CASC15, ARID2, ADAMTS10, CCDC136, LMTK1, CFAP418,
ANLN, C1QTNF1, B3GALT4, ARC, ANKRD20A2P, BIRC7, ASPDH, CCDC174, B3GAT1, ATP6V1A, DOCK8-AS1, CCDC77, CAMKK2, BEND4, BOLA3-DT, ATL2, CACNG4, CBLL1, BACC1, ACAP3, BIRC2, ARL5A, ADAMTS1, ATP5PD, CCNE1,
CBX6, CDK11A, CARNS1, C20orf96, ARFGEF2, CALM3, YJU2B, BLOC1S6, BHLHE41, ARFRP1, ARRDC2, C1orf216, ARIH1, BTD, ABCC6, C16orf46, CCDC7, CCNDBP1, BIVM, ALK, ATP5PO, BBLN, C14orf93, ATXN7, BCL9,
CAV1, AHDC1, ATP5MF-PTCD1, ATF7, ARL10, CAD, CCNB1IP1, CCDC122, CACNB1, AJM1, BTF3L4, BAALC-AS2, C8G, CFAP65, ACSL3, BLOC1S2, C5orf34, CDKN1C, CCDC144CP, CZIB, C1orf94, C1orf198, ZNG1B, C11orf71, BLMH,
ACVR2A, CCT4, CCNI2, ATF2, CCDC117, BAK1, INTS13, ABCC13, BRIX1, B2M, CARD6, BMP8B, CDPF1, CENPS, CCNC, C3orf80, ADM2, CDK1, ATAD2B, CDHR5, CENPC, BRCA2, ANKRD35, AKAP8, CFAP77,
CCDC120, ARHGAP33, CD274, MCUB, MACIR, CCDC178, AKAP1, ADSS1, BAZ1A, YWHAH-AS1, ALDH6A1, CASP3, BCL2L12, ATXN7L3B, ADGB, CENPK, AIF1L, CCDC9B, ATP5MF, MRNIP, ANXA4, CA4, C10orf88, ATXN3, BIRC5,
CCNT1, ALG2, ANKRD34B, ACADVL, ABCA1, B4GALNT2, CCDC71, ATP2A2, AK7, CDC45, ACAA1, AURKA, BARHL2, SLF1, CD300A, MAPDA, ABCC5, AIFM1, CAMK2G, ACP6, ALKBH2, CDK2, ASB16, AKAP11, MTNAP1,
ABCC1, BFSP1, CBX3P2, ABCC6P1, PVALEF, CCT6A, BRINP2, BOP1, ANKHD1, C5orf24, GRK3, CDIP1, HROB, C5orf52, ANKRD36B, ABT1, ALG10, ANKRD20A3P, BOD1, ADAT1, FYB2, ABCD2, ADIPOR1, FSAF1, ARHGAP5,
SPOUT1, ASPSCR1, CCNG2, B9D2, CCDC82, BCOR, C1orf159, ADGRG2, ADORA2B, BLOC1S1, ARSA, BCLAF1, ACADL, ADK, COXFA4L3, CASP8AP2, AUTS2, CDC7, C8orf58, ANKRD1, CASP6, ANKRD20A4P, ABCA17P, CA2, AMOTL1,
CCT5, ARFGAP3, ATP11B, C2CD2L, HIKESHI, RTL10, ACSL1, BMPR1B, ALAS1, ERG28, ADSS2, BCDIN3D, ARMCX3, BOLA1, ABCA5, ASRGL1, ANO6, CCP110, AEBP2, ANKRD36, ACER3, CDC37, CCDC47, ABL1, AVPR1B,
CCNJL, APBB1IP, ANKRD20A5P, CDR2L, BOLL, AVEN, ACAD11, FAM120A2P, ATXN7L1, CASK, CCNO, CBX2, AMZ2, ADAMTS7, ABHD1, AGO1, CEBPA, ACADS, ALKBH6, ASPH, BEX2, ANKS3, CDC42SE1, NAXD, ANKS6,
CBARP, C19orf47, B3GALT5-AS1, ATP8A1, ADI1, ABHD10, ATP2A1, CCDC146, BBS5, ATMIN, AR, ATP5MG, CRYBG1, CCZ1B, BCO2, AP1S3, CCDC102B, CCNA2, TLE5, APLF, C11orf87, ACSM3, APPBP2, ASS1, CDCA8,
CACYBP, C12orf43, ACOT7, ALG9, CADPS, CELF6, AP3S2, CANT1, NKAPD1, DNAAF8, CBLN2, CDCA2, CYREN, ODR4, BRPF3, ANKRD49, C6orf52, AGPAT2, CDH3, ADRB2, CDH2, ARIH2OS, CDC6, FAM241B, C3orf38,
ACBD7, CCPG1, CCR10, B3GNT4, CACTIN, APLN, CDK16, ALG10B, ANKRD28, ASB13, TEDC2, CCDC62, CFAP20DC, ADAMTS19, CCDC184, APLP1, ABHD13, PCOTH, C1orf174, CFAP119, BAP1, CATSPERE, SMIM29, CBR3, ASAP2,
C4orf33, AHCYL1, BNC2, CAB39, ASB7, AKAP12, C1D, AQR, AASDH, ACIN1, BTG3, CCDC138, ABHD2, CYBC1, ACBD4, ANXA2R, ATF7IP2, ANTXR2, CDAN1, CCDC185, BCAM, AGMAT, ACTC1, ASCC3, ATN1,
ARL14EP, CDKN2B-AS1, AHSA2P, BRD9, ANP32A, ZNG1C, ACOT8, APOOL, ABLIM2, AMOTL2, ARL4C, CDH23, ADCY6, MIX23, BRCC3, ATG16L2, CDH9, ARMH4, BCAP31, BRINP1, BMPR2, ATP8A2, CENPS-CORT, ARL5B, ABL2,
C3orf36, C7orf57, CCSAP, APLP2, ADTRP, ARRDC1-AS1, CAP2, BCAS3, BCL11A, DCPH1, AMER1, BRPF1, ANKS1B, METTL26, ATP2A3, CATSPERD, APOBEC3F, ANKRD18B, ALDH1L2, B4GALT5, CCDC167, BHLHE22, ATPAF2, AGPAT4, DEMA1,
CCDC15, ABHD17B, BLOC1S4, CAMK2N1, ANAPC11, B3GNT9, AKAP5, CDKN2A, CFAP68, ARCN1, AP3S1, ATP5F1B, CEBPB, BTN2A2, CAPN7, ALDH1A1, CCDC66, BEX4, BEND6, CDC42BPB, CELSR3, CDCA3, ABCE1, ARHGEF17, AHNAK2,
ARPC2, AKTIP, C1RL-AS1, MOSMO, AMD1, C8orf76, AASS, ARL6IP1, C2CD4D, ATG4A, C11orf65, CD164, ACOX1, API5, ABHD3, SPACA9, C1GALT1, APCDD1, ZFTA, ATP5ME, CDH1, ARPC4-TTLL3, CAMK2D, BLM, ATP6V0A1,
CCDC18, C1RL, CIMIP2C, BTN3A2, C9orf40, BNC1, AP1G1, B3GNT8, AKIP1, AIMP2, ATP5IF1, CADM2, ARNT, ARMC9, CDC20B, ATP8B3, C1QTNF6, AARS2, BAZ1B, CAND1, CAPN1, ARIH2, AK5, BMP3, B3GALNT2,
CCDC150, C16orf95, BSN-DT, SPRING1, ACVR2B, ADAMTS4, ANAPC15, CPLANE1, APOC1P1, ATP6V0CP3, BTN3A1, ACSS3, C11orf91, ARG2, BRMS1L, ATXN7L2, ALCAM, APBB1, CA5BP1, FAAP100, BPTF, AP4B1, AK3, AMPD3, CARF,
ARL13B, BMP2, LINC03042, ATP13A2, BAIAP3, BAIAP2L1, ACAP2, ADGRB2, ACTR6, ALOXE3, ABHD11, AADAT, ARMC5, AMBRA1, BAMBI, ARID5B, ADGRL1, SHLD1, ARMC8, ARHGEF37, BCAS4, CBX1, ADRM1, CCDC83, CC2D1A,
C16orf86, CDC14B, AHCYL2, EPCIP-AS1, ADAM5, CDK5RAP2, CAP1, ATP5MJ, APC, CDHR1, SVBP, AMN1, AP3D1, AHNAK, C3orf62, AP2M1, ARHGEF3, ALDH3A2, TOP6BL, ALDH7A1, ADGRE5, ATG3, BACE1, APBA3, ALDH4A1,
ANKRD10, CARNMT1, SHFL, ACY1, BASP1, ARHGEF16, BAHD1, ARF5, ATP8B5P, CCDC110, C1orf21, C1orf35, C2orf68, CD151, C1orf115, CAPN15, CAMLG, AGO4, BICD1, ADGRD2, ANKZF1, ATXN2, CD2BP2, BRAF, ANAPC1,
CEBPD, CD14, COQ8A, CDC42EP4, ASCC2, ADPRH, PGCKA1, CA5B, ANKRD37, NOPCHAP1, BCL9L, BANP, ATF7IP, CACNB3, CIMIP6, ARRB1, C9orf50, ATP9A, BTBD7, AMACR, ACTB, LINC02872, CCKBR, ANKFY1, CACNA1C,
AMDHD2, ATXN2L, ATAD3B, CCDC85B, CENPF, ALX4, CDHR2, AGPAT5, BTBD10, ACBD6, AARSD1, ADCY1, AFG3L2, ANGPTL4, STUM, BATF3, C11orf58, CABIN1, AP2B1, AIRIM, TRMO, CCNL1, CCDC74A, CDC42EP1, APMAP,
C12orf60, C19orf12, ATAD5, AKR1B15, ARMCX6, CBX8, CCDC126, AP5S1, ATR, BIN1, TMEM266, ACACA, C17orf58, CFAP95, CCDC171, BMS1P4, ADAP1, AKR1E2, ADO, ABCA11P, C8orf48, BUB1B, BRWD1-AS1, BSN, ARID3A,
CIMIP5, BCL6, ATP7B, ATP6V1B2, CFAP300, ACOT12, ARL2, CDH6, CDCA5, CLMB, APBA1, GON7, ASH2L, CD34, CCT6A3P, AFAP1L1, CALCB, ATP5MC1, C15orf40, CC2D2A, ATF5, AREG, AMIGO2, ABTB3, ADIPOR2,
PGGHG, ATXN1L, CEMIP, ALAD, ANAPC10, C18orf32, ANXA5, AFF1, CFAP97D1, CFAP90, CDK5RAP1, CCNE2, ADSL, ODAD3, CCDC112, PHAF1, CAND2, C9orf163, ARRB2, FMC1, ASXL1, ATXN8OS, ANAPC2, ACTR8, ABLIM1,
CADM3, CAPG, CANX, TMEM267, BORCS6, CC2D2B, BCCIP, ACYP2, YJU2, CFAP206, CDC14A, APBB3, AFF4, CCNA1, ARPIN-AP3S2, CCS, C6orf141, ANKRD6, CDC40, C3orf18, CBX3, ADAMTS14, ADGRA3, RTRAF, CCT8,
ACOT13, CALM2, ABCD4, AXDND1, ARF3, BCL2L1, BCKDHA, BMP2K, BLVRB, ACVRL1, ALDH5A1, BCS1L, AGPAT1, CD72, ATG5, ARTN, AHR, ARSG, CD82, ALKBH3, ARHGAP1, BLOC1S3, ANKMY1, ARSK, C6orf118,
CDKN2AIP, CD200, APBB2, FAAP24, AXIN1, EMSY, BAZ2A, ACOX3, PEX39, ATXN1, CDK17, C6orf62, ADAMTS12, C1orf53, ABCC10, C22orf46P, ACTR3, LIAT1, CARS1, CCAR2, ABHD18, REX1BD, BIRC6, CBLN3, ARPC1B,
TRIR, ADAMTSL5, CCDC43, C8orf82, ANXA2, CCDC12, ATP10D, ZNG1A, CENPH, CDKN2B, ANKRD33, TCIM, ARHGEF7, CCNT2, BUB1, ACAT1, CD99L2, CAMK2N2, ATOH7, AQP3, CCT3, ATG9A, CBY1, ARL2BP, ACLY,
TSLIG2, CACNG2, ACOT11, CASP9, BBS7, DNAAF19, B9D1, BUD13, BEAN1, ACAD9, C1QTNF4, CCSER2, CCND3, ABR, C1QBP, BRMS1, C8orf44, ACVR1C, FIRRM, RUSF1, ACTR1A, LTAP1, BTG1, AAGAB, CDC20,
CAMK2B, C1orf87, BCAS2, BAG5, CAMKK1, BRME1, ANKRA2, CCT2, ACTG1, ATG14, SPINDOC, ADCY3, AGFG2, ATG16L1, BUB3, CENATAC, CD177, ALG14, COA8, CACTIN-AS1, ARHGAP17, ALG3, CPAP, HDIP1, ALPK1,
CEBPG, ANKLE2, ANKRD39, CCDC68, CABCOCO1, CCNYL1, ARPC4, BRAT1, RAB5IF, ACOT4, BTN2A3P, ACSF2, BTBD8, BTG4, CDH4, CAPN5, CCDC137, CDO1, ATG101, BCO1, CALHM2, MTRFR, ASXL2, CCDC148, CASC3,
CFAP184, C3orf70, CEMP1, AIG1, ATF6B, CFAP276, ARNT2, BRSK2, ANKRD13B, AGFG1, ATP6AP1, BCL2, BOD1L1, ANKRD9, PAK6-AS1, CEP15, CABLES1, ALDH18A1, C14orf39, ADCY5, AARD, COQ8B, BCKDK, ACAA2, ADAM19,
ADAMTS2, ABCG4, AK2, CD55, CAMK4, NDUFAF8, BDP1, CDKN2D, ANAPC7, AZIN2, CAHM, LINC02875, CCDC22, CDCA7L, CCDC81, ATP5F1C, BPNT1, ABCG2, ATPAF1, ARMCX1, AXIN2, ARPC5, ASL, BCL2L2, AP2A2,
AQP11, ZNF22-AS1, ASAH2B, CDC42SE2, AMMECR1L, CDC42BPG, CDKL5, ADAR, B4GALT1, CD58, C2orf69, B3GNT5, CARINH, ABHD12B, AP1AR, AGPS, C17orf100, ARRDC4, ARHGEF1, CASD1, ANGEL2, BMPER, APOBEC3C, AIFM2, GATD3,
AP4E1, ARHGEF10L, ADAMTS17, CASC2, BBS1, CARS2, BAG2, DNAAF9, C10orf53, CALD1, AP4S1, CDK2AP1, ANAPC5, BACH2, B4GALT4, POLR1G, B4GALNT1, ATRIP, ARHGAP11A, AMZ2P1, ANGPTL5, ARMC7, ALDH1L1, CDC27, ANTXR1,
AIMP1, CCDC97, ATP13A4, ANKH, C11orf68, AHI1, BMP8A, CDH8, ADM, AMDHD1, APH1B, AMER3, MICOS13, C12orf75, ARHGEF38, C22orf23, ANXA1, ATP5F1E, AP5Z1, ABHD4, AAR2, CA3, B3GALT6, ADPRS, CAPNS1,
ACVR1B, ANK2, ACTA2, ANO4, AACS, CDYL2, C1GALT1C1, ADGRA2, CBLB, NOCT, ARHGEF40, ANKRD11, ARHGAP21, BEND3, CD74, ARL15, ADAM10, BTBD3, ACRBP, ADD2, CCDC149, RBIS, ARHGAP11B, ATP6V0B, ANKRD13D,
BBOF1, ATP8B1, AAMP, ABLIM3, ACCS, CDC123, ATP8B2, C2CD4C, KICS2, PALM2AKAP2, CCDC134, CCBE1, C8orf33, AAK1, ANK3, BEX1, ATP6V1C1, HDHD5-AS1, BBS10, CAV2, BHLHE40, CCDC69, ANO8, ANKRD53, ANKRD13A,
ARHGAP12, CABYR, ADAM22, CCDC78, BRD1, CBS, C19orf25, CDC34, CDK13, CASP2, ANO5, ATP5MC3, AGTRAP, ART5, ARHGAP40, CD276, CDKN2C, TMEM121B, CALCOCO1, APOC1, ARAP1, ARL16, ALG13, ACTL10, ADRA2B,
CATSPERT, BEST1, AHCY, CCDC9, CDC42BPA, BDH2, AQP4-AS1, CDK5R1, FAM241A, C21orf58, AKAP9, CCDC28A, LINC02897, CASKIN1, C2orf76, ARHGAP19, ATP11A, ABHD6, CCM2, CDH11, CDC26, ZNG1E, BARX2, AP3M1, CD320,
APOM, C2CD5, CFAP298, BRK1, ATP6V1G2, CCDC88A, BTBD9, CABP7, ARHGAP20, CD38, ARAP3, ADRA2A, B3GNT7, ARID3C, ADRB1, MAIP1, C19orf44, AQP5, CFAP100, C2orf72, CASP4, ARL6, ASCC1, ANKDD1A, CARD8,
CALM1, C1orf220, CATSPER2P1, CD47, AHCTF1, ACSL6, TMEM268, ALMS1, ABRACL, ANKMY2, ARPP19, ASB3, CAPRIN2, ATP9B, ACYP1, ANKRD63, AGAP1, BLVRA, BLZF1, ANKRD30BL, C5orf63, CDC42, CDV3, ALOX5, ALKBH8,
BAX, CDRT15P3, CDH7, AP5M1, ARHGEF28, FERRY3, ANKRD18A, BRF2, CDK4, ATP1A3, ARID4B, C17orf75
